# aromatic amino acid transmembrane transporter activity

Organism: Danio rerio
Source: Gene Ontology annotations
Aspect: molecular function
Evidence codes: ISS sequence or structural similarity

Enables the transfer of aromatic amino acids from one side of a membrane to the other. Aromatic amino acids have an aromatic ring.

Genes annotated directly (1):
- slc16a10 (solute carrier family 16 member 10): enables, ISS

Further genes annotated to more specific terms (1):
- slc15a4 (solute carrier family 15 member 4)

Identifier: GO:0015173
Parent terms: is a carboxylic acid transmembrane transporter activity
Child terms with annotated genes: L-histidine transmembrane transporter activity (1); L-tyrosine transmembrane transporter activity (1); L-phenylalanine transmembrane transporter activity (1); L-tryptophan transmembrane transporter activity (1)
